Gene list: MP_ABSENT_ORGAN_OF_CORTI_SUPPORTING_CELLS
Species: Mus musculus
Database: MSigDB 2026.2.Mm, Mammalian Phenotype Ontology
Description: absence of the highly differentiated epithelial cells with distinctive morphological features that surround all hair cells in the organ of Corti
Exact source: MP:0004301

Members (5):
Atp2b2, Fgfr1, Kcnq1, Pou4f3, Slc12a2
